# Boutonneuse Fever

Organism: Homo sapiens
Source: Harmonizome dataset DisGeNET Gene-Disease Associations
Set type: disease
Association: gene-disease associations curated from genetic association studies
Measurement: genetic association by data aggregation from genome-wide association and other genetic association studies

A spotted fever that has_material_basis_in Rickettsia conorii subsp conorii, which is transmitted_by dog tick (Rhipicephalus sanguineus). The infection has_symptom fever, has_symptom eschar (usually single), has_symptom regional adenopathy, has_symptom maculopapular rash on extremities. (Human Disease Ontology, DOID_14095)

Genes (13):
IDO1 BCL2 TLR4 TNF CCL19 USP18 CCL5 CCL21 IL10 IFNG NOS2 CASP3 ISG15

Link: https://www.disgenet.org/browser/0/1/0/C0006060
